# positive regulation of epithelial to mesenchymal transition involved in endocardial cushion formation

Organism: Macaca mulatta
Source: Gene Ontology annotations
Aspect: biological process
Evidence codes: IEA electronic annotation

Any process that activates or increases the frequency, rate or extent of epithelial to mesenchymal transition involved in endocardial cushion formation.

Genes annotated directly: involved in, IEA (4):
- TGFB2 (transforming growth factor beta 2)
- TGFBR2 (transforming growth factor beta receptor 2)
- TGFBR1 (transforming growth factor beta receptor 1)
- ENG (endoglin)

Identifier: GO:1905007
Synonyms: up regulation of epithelial to mesenchymal transition involved in endocardial cushion formation; up-regulation of epithelial to mesenchymal transition involved in endocardial cushion formation; upregulation of epithelial to mesenchymal transition involved in endocardial cushion formation
Parent terms: is a positive regulation of cardiac epithelial to mesenchymal transition; is a regulation of epithelial to mesenchymal transition involved in endocardial cushion formation
Regulates: positively regulates epithelial to mesenchymal transition involved in endocardial cushion formation
